DGIdb Drug Targets 2026
Organism: Homo sapiens
Source: Harmonizome
Sets of proteins targeted by drugs by data aggregation

EHMT2 (CGP-71683A)
SSTR2 (NODAGA-[TYR3]-OCTREOTIDE)
DRD5, DRD2, DRD1, CYP1A2 (ZUCLOPENTHIXOL)
CACNA1F, CACNA1D, CACNA1S, CACNA1C (LEVAMLODIPINE MALEATE)
OPN4 (NALOXEGOL)
PTPRC (BC8 131I)
NEK1, NEK2 (COMPOUND 31 [PMID: 20936789])
IDH1, CYP3A4 (MEBEVERINE HYDROCHLORIDE)
CCR2 (MK-0812)
TOP1 (AESCULIOSIDE IIIE)
ESR1, ESR2 (LASOFOXIFENE)
FOLH1 (MDX-070)
MRPL36, RPSA (LINCOMYCIN)
NFE2L2 (PROPYL GALLATE)
PTPRS, PTPRD (7-BIA)
HSP90AB1, HSP90AA1 (SNX 5422)
PTGDS (ANTRAFENINE)
HRH2, HRH3, HRH1 (ABT-239)
MAPK8 (SU-3327)
CTDSP1, CHRM3, CHRM1, KDM4A (ISOPROPAMIDE IODIDE)
F10 (LY-517717)
ESR1 (ETHYLENEDIAMINE)
CHRM5 (FLUTROPIUM BROMIDE)
TPH1, TPH2 (TELOTRISTAT ETHYL)
MCHR1 (MQ1)
TNKS2, TNKS (COMPOUND 21 [PMID: 34141085])
CSNK1D (JNJ-6204)
STAT3 (STAT3 INHIBITOR OPB-51602)
HTR2A (COMPOUND 3B [PMID:28943244])
TMPRSS11D, TMPRSS6, ST14 (INHIBITOR 1 [COLOMBO ET AL., 2012])
